Organism: Homo sapiens
Source: miEAA, miRTarBase mature

microRNAs (4):
- hsa-miR-140-3p
- hsa-miR-23a-3p
- hsa-miR-484
- hsa-miR-92a-3p

microRNA set: FAU
